Phenotype: Filum terminale lipoma
Species: Homo sapiens
Database: Human Phenotype Ontology gene annotations
Description: Filum terminale lipomas (FTLs) are a type of lumbosacral lipoma in which the fat is entirely within the filum terminale and separate from the conus medullaris.
Identifier: HP:6000184
Synonyms: Fatty filum terminale; LFT; Lipoma of filum terminale; Lipoma of the filum terminale
Parent terms: is a Spinal lipoma

Genes with this phenotype in their diseases (3):
- HOXA13 (homeobox A13): hand-foot-genital syndrome (OMIM:140000, 1/1)
- RNU5B-1 (RNA, U5B small nuclear 1): neurodevelopmental disorder with seizures and joint laxity (OMIM:621302, 1/1)
- TRAPPC14 (trafficking protein particle complex subunit 14): primary autosomal recessive microcephaly 25 (OMIM:618351, 1/3)
